Gene set: SCALP HAIR SHAPE
Species: Homo sapiens
Database: Enrichr library GWAS Catalog 2025
Set type: genes mapped to variants associated with a trait
Resource: https://www.ebi.ac.uk/gwas

Genes (18):
PFKP, CYP46A1, CCNK, PITRM1, GATA3, RBBP8, SH3RF3, EDAR, PRSS53, TCHH, SETD3, CCDC85C, LIMS1, HHIPL1, CCDC138, EML1, CABLES1, RANBP2
